# PD091629

Organism: Homo sapiens
Source: Probes & Drugs

Targets (12):
- HTR1A (5-hydroxytryptamine receptor 1A): biochemical pActivity 6.1
- ADRA1A (adrenoceptor alpha 1A): biochemical pActivity 7.2
- HRH1 (histamine receptor H1): biochemical pActivity 6.21
- HTR2A (5-hydroxytryptamine receptor 2A): biochemical pActivity 6.87
- ADRA2C (adrenoceptor alpha 2C): biochemical pActivity 7.41
- HTR2C (5-hydroxytryptamine receptor 2C): biochemical pActivity 5.67
- ADRA2B (adrenoceptor alpha 2B): biochemical pActivity 5.57
- DRD4 (dopamine receptor D4): biochemical pActivity 7.96
- DRD3 (dopamine receptor D3): biochemical pActivity 5.97
- DRD2 (dopamine receptor D2): biochemical pActivity 7.29
- ADRA2A (adrenoceptor alpha 2A): biochemical pActivity 5.44
- ADRA1B (adrenoceptor alpha 1B): biochemical pActivity 7.18
